Organism: Homo sapiens
Source: Harmonizome dataset COMPARTMENTS Text-mining Protein Localization Evidence Scores 2025
Set type: cellular component
Association: protein-cellular component associations from automated text-mining of biomedical literature
Measurement: association by text-mining

Genes (807):
ZCCHC8, RBM7, MTREX, ZFC3H1, ZCCHC7, EXOSC10, TENT4B, EXOSC3, DIS3, SRRT, PABPN1, C1D, PHAX, NCBP1, ZC3H18, EXOSC8, NCBP2, DIS3L, EXOSC5, EXOSC6, YTHDC1, EXOSC2, TENT4A, RBM26, SKIC2,
EXOSC9, NRDE2, EXOSC1, EXOSC4, ALYREF, PARN, EXOSC7, PAPOLG, PAPOLA, NRDC, TOE1, ZC3H3, SKIC3, SETX, PAPOLB, TASOR, XRN2, MPHOSPH8, XRN1, UTP18, ZPR1, RBM27, DIS3L2, SKIC8, SRSF3,
METTL3, MPHOSPH6, YTHDF2, NXF1, NELFE, PPHLN1, DKC1, TMEM253, NCBP3, KDM3B, YTHDC2, SETDB1, SRSF10, TRIM28, YTHDF1, LSM2, REXO5, SF3B2, NOP53, ZC3H4, ETF1, DCP2, HNRNPC, WRAP53, SHQ1,
METTL14, MORC2, UPF1, STK11IP, NHP2, METTL16, ALKBH5, ZCCHC4, MEIOC, DROSHA, FTO, SCAF8, PCF11, PNPT1, EIF4A3, INTS11, NOP10, WTAP, ZCCHC9, DDX39B, DGCR8, MYC, TBC1D3K, PABPC1, NVL,
TMEM151B, CPSF6, LIN9, ADARB1, VIRMA, ALKBH1, YTHDF3, TUT4, NOP58, CPSF3, THOC2, TSEN54, SLBP, RBMX, SRSF1, RIDA, UMPS, ZC3H13, RAD51, SF3B4, U2AF2, XPO1, RARS2, ZMYM1, CCDC90B,
SNU13, SUPT5H, PRPF40A, INTS4, TMEM151A, TUT7, ZNHIT6, CDRT15L2, MAPRE2, NUDT21, SFPQ, RNASE11, HNRNPDL, EIF4A2, ZCCHC10, CAGE1, RNPC3, THOC5, SRSF7, THOC1, DHX9, RTEL1, EIF4A1, SF1, DHX15,
RBIS, FYTTD1, TBC1D28, ELAVL1, NOP56, CHTOP, MORC1, ATF7IP, TMEM116, KRTAP9-7, DEDD, HBS1L, TP53, ZNHIT3, RNASE7, PIWIL4, IGF2BP1, HNRNPA0, PIWIL1, FOCAD, CPSF2, ZNF44, ZNF629, ZNF501, ZNF763,
POGZ, ZNF436, RBM15B, KHDRBS1, RUVBL1, ZNF326, MIDEAS, SRSF2, RBM11, DDX1, NELFB, ZNF569, HNRNPA2B1, DDX59, TJAP1, CPSF1, PNLDC1, SMG6, NOM1, RBM34, DDX39A, SNRNP200, TGIF2, HNRNPH1, EHMT2,
ZCCHC3, WDR74, PPP1R10, MAT2A, DNAJC5, METTL5, RAB5IF, MBNL1, TUT1, CBLL1, YY1, TGIF2-RAB5IF, SUV39H1, PNMA6E, CBX3, RNF144B, SUV39H2, OAZ2, DXO, WDR82, SLC35G6, NOP2, SOX12, CCDC182, SNRPB2,
CTIF, EIF4E, CNOT1, WDR33, RPRD2, ASB2, ERH, FAAP20, H3-3B, CNOT6L, NAT10, H3C13, MOV10, CSNK2A3, OR1E2, ADAR, TBC1D26, SARNP, PRRC2A, H3-7, H3-5, H3-4, ZNF483, ZNF598, TRMT6,
TERT, EFTUD2, HNRNPK, CTCF, DICER1, LARP1, JAG2, SPDYE4, NSUN7, CDK9, ZC3H14, MAPKAPK2, ERI3, EZH2, USB1, PRPF31, COIL, GAPDH, IGFBPL1, IGF2, LOC102723407, TRNP1, SOX2, HELQ, GOLGA8F,
BRCA1, SUMO1, SLC35G3, PCIF1, ZFR2, EP300, CCAR1, FBL, RBM25, SCAF4, RBM8A, FMR1, HNRNPL, KRTAP9-8, SMIM43, TBC1D3, EHMT1, CD274, SPEM2, METTL8, AAR2, OR3A2, TEX22, HNRNPM, AGO2,
AICDA, SUPT6H, EIF3H, NONO, GPRC5D, MINK1, IGF2BP3, TSEN34, EGFR, MATR3, RNF112, LAS1L, UBN1, CSTF2, TMEM89, AIMP2, TSGA10IP, SOX15, SMG7, CSTF1, MUC1, GPR19, TRMT10C, UQCC3, INTS1,
TARS3, THOC3, EDC4, NUFIP1, COMMD10, POU5F1, OR1D5, ANGEL2, CSTF3, TFIP11, TEX10, POU2F3, HNRNPH2, CBX1, KRTAP17-1, MFSD6L, NANOG, CR1L, SNRNP40, TARBP2, CBX5, KRTAP2-2, AGO1, NXT1, DDX46,
SMIM19, METTL13, MARF1, TARS2, LYPD4, TET1, CCND1, METTL2A, INTS14, HNRNPF, ENDOV, TINF2, ERBB2, CHEK1, INTS8, CWC22, TRMT112, IFIH1, U2AF1, RPAP3, RBM33, CCDC144A, TUG1, FAM107B, TARDBP,
PUF60, FBXL20, DHDDS, KPNA3, POLDIP3, CEL, CDK11A, DBR1, NOLC1, CCDC89, EIF3C, LDHA, TARS1, NAB2, IGF2BP2, POTEF, GARIN5A, DUT-AS1, CDK12, RUVBL2, MLXIPL, DCLRE1B, HNRNPA1, KARS1, CNOT6,
WDFY1, LHPP, CFAP97D1, BRCA2, ATM, B3GNT2, KRTAP9-1, THUMPD1, RIGI, CDC25B, APOBEC4, CCDC174, ZNF311, GNL2, TSEN2, MTR, N4BP2, YBX1, LRRC3C, RBM22, SLCO6A1, NCOR2, DDX6, PHLPP2, ZKSCAN7,
SDR9C7, DNAH8, LARP7, METTL6, SLC13A4, TBC1D3B, ENTHD1, EFCC1, KRTAP4-9, TCP10L, ZNF114, RNPS1, DNMT1, H3C7, TRDMT1, ARMC7, RRP9, MDN1, ADA, HEXIM1, XRCC5, TSEN15, HDAC1, CD302, ZNF250,
TRMT61A, CLEC14A, RARS1, FANCD2, PBOV1, HAVCR2, ZNF558, NSUN6, RFWD3, TENT2, ZSCAN4, ROS1, EEF1E1, HELLS, E2F1, UPF2, SMIM5, ZC3H11A, ZSCAN10, ZNF785, MTOR, KBTBD12, CDK15, CTC1, FANCI,
RPRD1A, PABPC4, PNMA2, CD8A, SRSF11, ZMYM2, TBC1D3G, ZC3HAV1, CELF4, TIAL1, GATA3, KLF4, NSUN2, LAPTM4A, MMUT, SCAF11, SUPT4H1, ZNF528, EIF4G1, INTS10, CPSF4, PUS7, GCN1, GDF5, TRNT1,
PUS3, CD4, ZFR, FIP1L1, RPSA, SYMPK, HNRNPU, AIMP1, LRRIQ3, DEFB123, PIK3CA, SNRPA, CEP76, HSP90AA1, CTRL, AQR, GADD45A, RBM39, ECT2, TMEM220, FBF1, FBXW10B, HNRNPAB, STUB1, ENTPD2,
TGFB1, SCGB1C2, UBASH3B, ETS1, AZIN1, RBBP6, OR3A1, BRD4, POLR2A, METTL2B, HSP90AB1, AKAP8, PTGDR, PIANP, THRAP3, UPF3A, PCNA, ARHGEF33, KIAA2013, LIN28A, NELFCD, GATA1, DNMT3A, EMG1, GABRA4,
NSUN5, KDM6B, NSD2, DHX37, ANKRD36B, CDKN2AIP, TMCO4, HNRNPD, SUZ12, INTS12, ZNF438, OR1A2, GOLPH3, INTS7, RBM15, SLAMF7, SOX11, G3BP1, FAM170A, CATIP, FAM222A, F13A1, OPN3, QARS1, GEMIN5,
SART3, METTL4, SOCS2, INTS5, PSPC1, DDX5, SLC2A14, RO60, NSUN4, SMARCA4, SLC35E2B, SMARCA2, H2AC19, RRM1, ZNF765, PABPN1L, UTP6, EFCAB13, TNFSF9, CEP131, FOXM1, AKT1, BRAF, JARID2, CD28,
WDR5, CHAF1A, MAD1L1, CDK2, SMUG1, RNF40, SRC, RANBP17, H2BC4, SETD1A, CDKN2A, DALRD3, DDX17, CTLA4, MUC20, THOC7, SLC9A9, BCL2, SH3GLB1, SSU72, PRMT5, SPRYD7, CTCFL, STAU1, CTSA,
FTSJ1, ZNF141, KRTAP2-3, PELO, PHGDH, DCP1A, RPP25L, RPRD1B, PRPF8, FRMD1, UBAP1, POU5F1B, LRRC24, GRHL3, PIWIL3, CDK4, IDH1, ZNF695, PTGER2, FGD1, ANKFN1, CMTR1, MNDA, RBM48, RRP36,
H2BC21, STEAP1B, CCAR2, FCRL5, FBXL2, ZMYND15, DPPA2, CASC3, STEAP1, POT1, OR2J3, PRKDC, CTNNB1, ZNHIT1, ZC3H6, LAG3, HSPB1, GRSF1, FAM163A, CPZ, ZFP36, TRIM25, INTS9, PRPF6, CCNT2,
NT5C2, NABP1, KPNA2, ATRX, CSNK2A2, DCAF8, TAS2R31, XRCC6, FCF1, CT47A4, NOTCH1, HSPB2, PIK3CB, JUN, LRRC49, CLSTN1, ZNF205, CSKMT, TRMT10B, FAM3B, PIK3CG, DCBLD2, ALKBH3, PNISR, ZNF451,
INTS3, PIM3, ELP4, ZZEF1, CPSF7, RNASEH1, TEX15, CENATAC, TNFRSF9, RRP8, MBNL3, DDX52, CGAS, GTPBP3, CYCS, CPEB2, SRSF9, LARS1, H2AC20, CDAN1, DHX8, PTEN, MOV10L1, MYCN, PRPF3,
APOBEC1, FUT2, SAFB, MAGEB1, HNRNPA1L2, ICOS, MRTO4, PTBP1, DDX20, CD79B, LGALS4, LYPD1, IL6, PDCD1, CLEC10A, TMEM92, CDK13, CASP3, ASCC3, MYB, SNRPA1, BCR, TSR2, SMN2, SF3A1,
NRAS, CCNT1, MRPS24, TRMT61B, NFKB1, USP17L25, RGMB, HORMAD2, PGK1, LSM8, SNAI1, ZNF277, MDM2, LARS2, TMC6, MKI67, SAXO2, PABIR1, EXD1, ACD, STAT3, CD19, TRMU, TP53BP1, XPA,
TNRC6A, EIF2AK2, GBP2, MARS1, HSPB3, TRIM29, NAIF1, SERPINA2, ITGB5, SRRM2, PITPNM1, MAGOHB, H2AX, FBXO39, SOX4, TOP3B, SLX4, ZNF568, ALKBH8, TNFAIP8L2-SCNM1, GNAO1, MOGAT1, OR1D2, BBC3, TMEM67,
TNF, PARP1, TET2, UHRF1, CCL2, CHCHD2, TMEM209

Set: Nuclear exosome targeting complex
Link: http://amigo.geneontology.org/amigo/term/GO:0062141
